Organism: Homo sapiens
Source: Gene Ontology annotations
Aspect: biological process
Evidence codes: IMP mutant phenotype

Genes annotated directly (1):
- RPL26 (ribosomal protein L26): involved in, IMP PMID:16213212

GO term: regulation of translation involved in cellular response to UV
Any regulation of translation that is involved in cellular response to UV.
Identifier: GO:1904803
Synonyms: regulation of protein anabolism involved in cellular response to UV; regulation of protein biosynthesis involved in cellular response to UV; regulation of protein formation involved in cellular response to UV; regulation of protein synthesis involved in cellular response to UV; regulation of translation involved in cellular response to ultraviolet light stimulus; regulation of translation involved in cellular response to ultraviolet radiation stimulus
Parent terms: is a regulation of translation; part of cellular response to UV
